# FAM117B

Organism: Homo sapiens
Source: miEAA, miRTarBase mature

microRNAs (56):
hsa-miR-5011-5p, hsa-miR-3133, hsa-miR-4738-3p, hsa-miR-6860, hsa-miR-6720-5p, hsa-miR-6849-3p, hsa-miR-519d-3p, hsa-miR-6772-3p, hsa-miR-373-5p, hsa-miR-6827-3p, hsa-miR-508-5p, hsa-miR-372-5p, hsa-miR-766-3p, hsa-miR-340-3p, hsa-miR-320c, hsa-miR-106b-5p, hsa-miR-6867-5p, hsa-miR-6782-5p, hsa-miR-612, hsa-miR-5586-3p, hsa-miR-93-5p, hsa-miR-616-5p, hsa-miR-186-5p, hsa-miR-20b-5p, hsa-miR-371b-5p,
hsa-miR-4455, hsa-miR-574-5p, hsa-miR-3650, hsa-miR-20a-5p, hsa-miR-216b-5p, hsa-miR-4429, hsa-miR-4268, hsa-miR-3187-5p, hsa-miR-196a-3p, hsa-miR-3613-3p, hsa-miR-6747-5p, hsa-miR-489-3p, hsa-miR-3913-3p, hsa-miR-320b, hsa-miR-6512-3p, hsa-miR-6771-3p, hsa-miR-4448, hsa-miR-5692a, hsa-miR-4772-5p, hsa-miR-371a-5p, hsa-miR-6798-5p, hsa-miR-661, hsa-miR-17-5p, hsa-miR-939-3p, hsa-miR-320a-3p,
hsa-miR-5189-5p, hsa-miR-216a-5p, hsa-miR-4668-5p, hsa-miR-320d, hsa-miR-1285-3p, hsa-miR-122-5p
